Organism: Homo sapiens
Source: ChEA3 tissue library, adipose
Content: genes co-expressed with the factor in samples of this tissue

Co-expressed genes (300):
ALG6 TTC33 RP11-366M4.11 ZBTB6 ELMOD2 COIL TSNAX BTBD1 DUS4L CMTR2 AP1AR C2orf69 RANBP6 TRIM23 TFAM ERGIC2 GTF2E1 ZNF181 FPGT CUL5 ABRAXAS2 ZNF770 OTUD6B NUP54 MYNN
ZNF92 VEZT UFM1 CPNE3 TBK1 SLC25A46 CAAP1 TRMT11 TWF1 CDC40 SLC30A9 ARL6 ATAD1 ACTR6 NUDT12 DCPH1 RLIG1 SNX14 FBXO28 ITCH CUL2 RNF170 POLR2M ARMC1 FYTTD1
ABCD3 PCGF6 SMARCAD1 ZNF597 USO1 ANKRD13C MSANTD4 SMU1 APPBP2 ETAA1 CDC27 ZMYM5 URI1 ZNF501 LRRC40 ASF1A NAA30 ZNF12 VAMP7 ARL5A MICU2 RPE ZNF613 PPP4R2 RAB33B
SMAD5 SCFD1 SHLD2 C10orf88 EEF1AKMT2 LZIC RBBP9 ZNF230 ZNF195 PDIK1L TRMT1L DHX29 POLR2B IMPACT LMBRD2 ZNF879 EXOC5 ARB2A ATPSCKMT TBC1D23 BMI1 KIAA1586 SLC30A6 UTP23 COMMD8
BET1 THAP1 LAMTOR3 STAM2 REEP3 BRCC3 TOMM70 FASTKD2 METTL18 ZBTB1 KRR1 ZC3H15 EIF2S1 ZNF627 MTDH HSF2 TMA16 ZFR MAP3K7 AASDH ZNF146 POLR3F AGPS KLHL20 ZBTB33
POT1 AASDHPPT PDCD6IP FAM133B ESF1 PSMC6 CEBPZ PRPF40A PNPLA8 TMX3 ARHGAP12 KCTD18 ABHD13 SNRNP48 ATG4C SPAST SGPP1 ARMCX5 TMEM167A HCFC2 BZW1 DCAF17 RPAP3 PPP2R3C ATP6V1C1
AZI2 CEP20 SAXO6 ABHD10 SDAD1P1 NBN ZNF614 ZNF184 FASTKD3 ZNF17 CAPZA1 RBAK TSN ABCB10 MIS12 THAP9 THUMPD3 NKAPD1 MTREX SLC35A5 SEPSECS TIPRL MIER3 TRAPPC13 TMED10
GSKIP CHMP2B WDR5B EFCAB7 ZMYM1 BIVM MED7 ZBTB11 LYRM2 CASD1 METTL14 LIG4 CCDC126 CAPZA2 YES1 AKAP10 RFK RMDN2 ANKRA2 QRSL1 VPS37A ARL14EP ZNF260 NUP42 ARL1
CGGBP1 MAGT1 RMP64 GIN1 EIF2A JADE3 CEP44 ZNF271P UBA3 ASB7 ATF2 TRMT10A GNG12 ZNF227 SKIC3 FKTN HELQ RRN3 ACAP2 ZNF443 ZNF354C TAF9B RPRD1A ATE1 ZBTB41
FAM217B DNAJB14 CCDC43 SIKE1 SSR1 GRSF1 ZBED8 HSDL1 CCDC77 MED21 DYNLT3 PMS1 ALKBH8 COMMD2 ZMPSTE24 GCFC2 CGRRF1 DDX20 YME1L1 KPNA1 RBM18 OSGEPL1 NUDT21 UFL1 ZCCHC10
RARS2 XRCC5 ZUP1 NAA50 MTFR1 GTPBP10 SAR1A DESI2 MANEA RNF139 INTS2 NEDD1 GDI2 DCLRE1A NCBP2 SNX16 MBLAC2 SCP2 ZNF350 AP5M1 XPO4 PHAX PI4K2B ZNF433 ASNSD1
PRKD3 FAM8A1 STYX HAUS6 MTRF1 BIRC2 MAGOHB DARS1 IBTK CAND1 TRMT13 ZNF155 ATMIN VTA1 NOC3L SFR1 MRPL1 SREK1IP1 RP11-187C18.3 GORAB SOCS6 RAB3GAP1 DIS3 CBR4 RSL24D1

Transcription factor: ZNF180 (zinc finger protein 180)
